daoa
Homo sapiens, Harmonizome dataset GeneRIF Biological Term Annotations

D-amino acid oxidase activator. This gene encodes a protein that may function as an activator of D-amino acid oxidase, which degrades the gliotransmitter D-serine, a potent activator of N-methyl-D-aspartate (NMDA) type glutamate receptors. Studies also suggest that one encoded isoform may play a role in mitochondrial function and dendritic arborization. Polymorphisms in this gene have been implicated in susceptibility to schizophrenia and bipolar affective disorder. Alternatively spliced transcript variants encoding different isoforms have been identified.[provided by RefSeq, Mar 2011] (NCBI Entrez Gene Database, 267012)

Set type: biological term
Association: gene-biological term associations from literature-supported statements describing functions of genes
Measurement: association by literature curation

Genes (10):
PPP1R1B, GRM3, APOL1, DAOA, NRG1, HTR1A, DTNBP1, COMT, DAO, GRIN2B
